Organism: Mus musculus
Source: miEAA, miRTarBase mature

microRNAs (1):
mmu-miR-223-3p

microRNA set: Ercc3
